# positive regulation of exocytosis

Organism: Schizosaccharomyces pombe
Source: Gene Ontology annotations
Aspect: biological process
Evidence codes: IMP mutant phenotype

Any process that activates or increases the frequency, rate or extent of exocytosis.

Genes annotated directly (1):
- orb6 (serine/threonine protein kinase Orb6): involved in, IMP PMID:30726745

Identifier: GO:0045921
Synonyms: up regulation of exocytosis; up-regulation of exocytosis; upregulation of exocytosis
Parent terms: is a regulation of exocytosis; is a positive regulation of secretion by cell
Regulates: positively regulates exocytosis
